Organism: Mus musculus (genes given as human orthologs)
Source: Harmonizome dataset MPO Gene-Phenotype Associations
Set type: phenotype
Association: gene-phenotype associations from phenotyping studies of knockout mice
Measurement: association by various assays depending on phenotype

Genes (7):
ATG5, ATXN1, DYNC1H1, FMR1, HPRT1, HTT, PSAP

Gene set: neuronal intranuclear inclusions
presence of aggregates of protein within the nuclei of neurons; frequently seen in Huntington's disease (Mammalian Phenotype Ontology, MP_0004191)
Link: http://www.informatics.jax.org/searches/Phat.cgi?id=MP:0004191
